Set: Uveal melanoma
Species: Homo sapiens
Database: Enrichr library DisGeNET
Set type: genes associated with a disease
Resource: https://www.disgenet.org

Genes (234):
MARCHF1 ABCB1 ACKR3 ADAM10 ADAM17 ADH1B ADRA1A ADRA2B AIMP1 AKT1 ALCAM ANGPTL4 ANKRD36B APC APRT ASAP1 ATF3 ATN1 B3GAT1 BAD BAP1 BAX BCL2 BMP7 BRAF
BRCA1 BRCA2 BRD4 BRS3 CANT1 CASR CCL2 CCL22 CCN1 CCND1 CCND2 CCR7 CD160 CD163 CD274 CD44 CD68 CD80 CDC42EP3 CDK2 CDK4 CDK6 CDKN1B CDKN2A CDKN2B
CENPS CENPS-CORT CHL1 CIB1 CIITA CLEC11A CLPTM1L CNKSR3 CXCL12 CXCL8 CXCR4 CXCR6 CYSLTR2 DDX43 E2F1 EDNRA EDNRB EFS EGF EGFR EIF1AX EML2 EPHB2 EZH2 F3
FABP3 FANCD2 FBXW7 FGF2 FGFR1 FOXP3 FZD4 GAB2 GAS6 GLI1 GNA11 GNAQ GNRH1 GPBAR1 GPR151 GPR166P GPR42 GPRC6A GRM1 HGF HIC1 HIF1A HLA-A HLA-C HLA-G
HMGB1 HMGB1P5 HOXA11-AS HSP90AA1 HSPB1 HSPB2 HSPB3 HTC2 HTRA2 ICAM1 IDO1 IFNA1 IFNA13 IFNG IGF1 IL10 IL1A IL1B IL1RN IL2 JAG2 KIT LBH LGR6 LIPG
LOX LPAR2 LPAR3 LZTS1 MAP2K7 MAPK1 MAPK3 MC1R MCAM MDM2 MET MGMT MIR134 MIR137 MIR144 MIR146A MIR182 MIR34A MIR454 MITF MLANA MLH1 MMP28 MPG MRGPRX1
MRGPRX3 MRGPRX4 MRPL28 MTNR1B MYC NBN NF1 NFKB1 NLRP2 NME1 NOTCH1 NPS NRAS NXT1 OCA2 OCLN OCM OXER1 P2RX7 PCNA PDCD6 PDK1 PERP PGF PIK3CA
PIK3CB PIK3CD PIK3CG PLCB4 PMS2 PPP1R1A PRAME PRKCA PRRT2 PTEN PTP4A3 PVT1 RAB8A RAD51 RAF1 RARB RASEF RASGRP3 RASSF1 RET ROS1 RPL13A RTL1 S100A2 SDCBP
SDHD SERPINB2 SERPINE1 SERPINF1 SESN2 SETD2 SF3B1 SPP1 SSTR4 SSUH2 SUB1 SULF2 TBC1D9 TERT TGFB1 TIMP3 TNF TNFSF10 TP53 TPI1 TRPA1 TYR VCAN VEGFA VIM
VN1R17P VPS11 XIAP XRCC6P5 YAP1 YBX3 YY1AP1 ZHX2 ZNF654
